Organism: Homo sapiens
Source: Harmonizome dataset COSMIC Cell Line Gene Mutation Profiles
Set type: cell line
Association: gene-cell line associations by mutation of gene in cell line
Measurement: gene mutation by data aggregation

Genes (346):
AADAT, ABCB11, ACSM2B, ADM2, AK9, ALDH4A1, ALMS1, ALPL, ANGPTL6, ANKRD33, ANKRD44, APOBEC3D, ARAP2, ARFGEF3, ARHGAP33, ARHGAP8, ARID2, ARID3A, ARL5B, ASAH1, ASB7, ASB8, ATAD3A, ATAD3B, ATP13A4,
ATP2C1, BCLAF1, BDH1, BICD2, BIRC6, BMI1, BOC, BRINP2, BUB1, C1S, C3, CA9, CADPS2, CALY, CBX1, CCDC107, CCDC88A, CELF2, CFAP65, CFLAR, CHD2, CHD8, CIDEC, COL12A1, CRTAM,
CSMD1, CSNK1G1, CUBN, CWH43, CYBB, DAPK1, DARS1, DDIT3, DDX1, DGCR8, DHDDS, DLG5, DLX6, DNAI7, DOCK10, DOCK2, DOCK8, DPT, DSG1, DST, DUSP15, DUSP4, DZIP1L, EIF5B, ELL2,
EMC8, ENPEP, EPB41L4A, ERBB4, ESPL1, ESS2, F2RL3, FABP1, FAM169A, FANCA, FBN2, FBXW5, FBXW7, FLACC1, FLG2, FNDC1, FNTB, FRAS1, FRMPD2, FSCN1, FYCO1, GALNT14, GHR, GIGYF1, GINS3,
GIPC2, GLDN, GLI3, GOLGA2P5, GOLPH3L, GPT2, GREB1L, GRIPAP1, GTPBP4, HADH, HERC5, HERC6, HLTF, HOMER1, HOXA1, HPSE, HSPA4, HTR1A, HTT, HYDIN, ICE1, IGSF9B, IL16, INSRR, IPO9,
ITGA2B, ITGA3, ITK, ITM2A, ITPR3, KCNH5, KCTD20, KIAA1671, KIDINS220, KIF20B, KIF5B, KIFC2, KIR3DL2, KLHL2, KLK13, KLK14, KLK9, KRT2, KRTAP1-1, KRTAP4-8, LAMC1, LDB1, LELP1, LILRA6, LIMK2,
LIN54, LIPH, LMAN2L, LMTK2, LRBA, LRP2, LYPD1, MAPK4, MAPK8IP1, MAPRE3, MAPT, MARCHF7, MAST4, MCHR1, MCRS1, MED16, MEP1A, METTL2B, MMP24, MSTN, MTFR2, MUC19, MUC4, MUS81, MXRA5,
MYO3B, NAPEPLD, NBPF10, NEU2, NFE2, NFRKB, NID2, NIPBL, NOD2, NOTCH2NLA, NRP1, NUP214, NYNRIN, OBSCN, OGDHL, OPN5, OR10G9, OR10Q1, OR14A16, OR4C6, OR52A1, OR6C76, OTOG, PACSIN2, PAK2,
PCDH15, PCDHB15, PCDHB2, PCDHB4, PCMTD1, PDE1C, PDE4DIP, PHF21A, PIAS3, PIP4K2C, PKD1L1, PKN1, PLEKHA7, PLXNC1, PMVK, PNP, POC5, POGK, POLA2, POLE, POLRMT, POU6F2, PPIL3, PPP3CB, PRPF3,
PRR5-ARHGAP8, PSAT1, PSIP1, PTPRZ1, PXDNL, RAB40B, RAD51AP2, RAD51B, RANBP2, RB1CC1, RBM10, RELCH, RFC4, RNASE13, RNASE6, RNF216, RNPS1, RPAP1, RTEL1, RTN4RL2, RUSC1, SAA2, SACK1F, SACS, SAFB2,
SAMD7, SCLT1, SCML4, SDF2, SEMA3A, SEMG1, SERPINA5, SESTD1, SGK1, SH3GL3, SHANK2, SHKBP1, SHROOM1, SHROOM3, SIL1, SIN3B, SLC10A7, SLC13A3, SLC18A1, SLC25A19, SLC35F5, SLC36A3, SLC39A12, SLC39A14, SLC4A11,
SLCO1A2, SLITRK4, SNRPN, SNTA1, SORCS2, SORD, SPATA13, SPECC1L, STX16, STXBP3, STYXL2, SUMO4, SYNE2, SYNRG, TANC2, TAS2R30, TAS2R38, TAS2R46, TAS2R7, TBC1D17, TBC1D19, TBCCD1, TBCK, TDH, TENT5A,
TFCP2L1, TJP3, TMEM161B, TMEM210, TMEM229A, TMEM53, TMPRSS11F, TNKS2, TP53BP1, TRHDE, TRIM47, TRIM64B, TSHZ2, TTN, TUBA4A, TXNL4B, UBR5, UPF1, UPRT, USP15, UTP20, UTRN, VPS13B, WDR47, WNT3A,
WNT9A, WRN, ZBTB41, ZBTB44, ZC3H4, ZFYVE9, ZMIZ1, ZNF225, ZNF292, ZNF394, ZNF487, ZNF510, ZNF525, ZNF687, ZNF749, ZNF786, ZNF804B, ZNF99, ZNRF3, ZNRF4, ZSWIM8

Set: NB10
